Organism: Rattus norvegicus
Source: miEAA, GO Annotations indirect mature

microRNAs (3):
rno-miR-132-3p, rno-miR-221-5p, rno-miR-29b-3p

microRNA set: response to ionizing radiation (GO:0010212)
